# germ cell cancer

Organism: Drosophila melanogaster
Source: Alliance of Genome Resources disease annotations
Evidence codes: IEA electronic annotation

A cell type cancer that has material basis in abnormally proliferating cells derives from germ cells.

Associated genes (16):
- Alp1 (Alkaline phosphatase 1): implicated via orthology, IEA based on PHO8 (Sce)
- Alp10 (Alkaline phosphatase 10): implicated via orthology, IEA based on PHO8 (Sce)
- Alp11 (Alkaline phosphatase 11): implicated via orthology, IEA based on PHO8 (Sce)
- Alp12 (Alkaline phosphatase 12): implicated via orthology, IEA based on PHO8 (Sce)
- Alp2 (Alkaline phosphatase 2): implicated via orthology, IEA based on PHO8 (Sce)
- Alp4 (Alkaline phosphatase 4): implicated via orthology, IEA based on PHO8 (Sce)
- Alp5 (Alkaline phosphatase 5): implicated via orthology, IEA based on PHO8 (Sce)
- Alp6 (Alkaline phosphatase 6): implicated via orthology, IEA based on PHO8 (Sce)
- Alp7 (Alkaline phosphatase 7): implicated via orthology, IEA based on PHO8 (Sce)
- Alp8 (Alkaline phosphatase 8): implicated via orthology, IEA based on PHO8 (Sce)
- Alp9 (Alkaline phosphatase 9): implicated via orthology, IEA based on PHO8 (Sce)
- bam (bag of marbles): implicated, CEA (bam<Δ86>) PMID:30270184
- phu (phurba tashi): implicated via orthology, IEA based on PHO8 (Sce)
- sfl (sulfateless): implicated, CEA (P{TRiP.HMS00543}unspecified) PMID:29069438
- snf (sans fille): implicated, CEA (snf<148>) PMID:19237687; CEC (snf<148>) PMID:19237687
- ttv (tout-velu): implicated, CEA (P{UAS-ttv.RNAi.U}unspecified) PMID:29069438

Further genes annotated to more specific terms (39):
- Smox (Smad on X)
- dtr (defective transmitter release)
- wit (wishful thinking)
- Pvf1 (PDGF- and VEGF-related factor 1)
- arm (armadillo)
- CycD (Cyclin D)
- lok (loki)
- Timp (Tissue inhibitor of metalloproteases)
- Raf (Raf oncogene)
- Med (Medea)
- XRCC1 (XRCC1)
- foxo (forkhead box, sub-group O)
- htl (heartless)
- Np (Notopleural)
- Ras85D (Ras oncogene at 85D)
- dally (division abnormally delayed)
- Sb (Stubble)
- awd (abnormal wing discs)
- btl (breathless)
- CG8197 (uncharacterized protein)
- Pvr (PDGF- and VEGF-receptor related)
- CG4849 (uncharacterized protein)
- salm (spalt major)
- csul (capsuleen)
- nst (nesthocker)
- spel1 (spellchecker1)
- Hmbs (Hydroxymethylbilane synthase)
- salr (spalt-related)
- Snr1 (Snf5-related 1)
- CycA (Cyclin A)
- Pgm1 (Phosphoglucose mutase 1)
- Rbf2 (Retinoblastoma-family protein 2)
- PCNA2 (Proliferating cell nuclear antigen 2)
- Mlh1 (Mlh1)
- Dcr-1 (Dicer-1)
- Set (Set)
- PCNA (Proliferating cell nuclear antigen)
- Ptx1 (Ptx1)
- InR (Insulin-like receptor)

Identifier: DOID:2994
Synonyms: germ cell cancers; malignant tumor of the germ cell
Parent terms: is a cell type cancer; is a Gonadal Tissue Neoplasms
Child terms with annotated genes: endodermal sinus tumor (3); ovarian germ cell cancer (2); germ cell and embryonal cancer (32); germinoma (33); seminoma (27); testicular germ cell cancer (1); embryonal cancer (16)
